Gene list: thyroglobulin
Species: Homo sapiens
Database: Harmonizome dataset GeneRIF Biological Term Annotations
Set type: biological term
Association: gene-biological term associations from literature-supported statements describing functions of genes
Measurement: association by literature curation

Genes (13):
TF, HLA-DRB1, TNFRSF1A, HSD17B4, IGFBP1, HSPD1, TPO, SLC26A4, IGFBP6, FLT3LG, TG, TSHR, NKX2-1
